Compound: PD230034
Species: Homo sapiens
Database: Probes & Drugs

Targets (4):
- TGR: biochemical pActivity 4.35
- FTL (ferritin light chain): biochemical pActivity 4.55
- RORC (RAR related orphan receptor C): biochemical pActivity 6.9
- TSHR (thyroid stimulating hormone receptor): biochemical pActivity 5.1
